Organism: Homo sapiens
Source: Harmonizome dataset PFOCR Pathway Figure Associations 2024
Set type: pathway
Association: protein-pathway associations extracted from figures in published literature
Measurement: association by literature curation

Genes (14):
- ATF3 (activating transcription factor 3)
- BECN1 (beclin 1)
- CDKN1A (cyclin dependent kinase inhibitor 1A)
- DPP4 (dipeptidyl peptidase 4)
- ELAVL1 (ELAV like RNA binding protein 1)
- FANCD2 (FA complementation group D2)
- GPX4 (glutathione peroxidase 4)
- NCOA4 (nuclear receptor coactivator 4)
- POR (cytochrome p450 oxidoreductase)
- SAT1 (spermidine/spermine N1-acetyltransferase 1)
- SLC3A2 (solute carrier family 3 member 2)
- SLC40A1 (solute carrier family 40 member 1)
- SLC7A11 (solute carrier family 7 member 11)
- TP53 (tumor protein p53)

Gene list: PMC11274159__F2
EBV-affected signaling pathways associated with ferroptosis (Pathway Figure Optical Character Recognition, )
Study: PMC11274159
Link: https://pfocr.wikipathways.org/figures/PMC11274159__F2.html
